# Phosphatidylinositol signaling system

Organism: Drosophila melanogaster
Source: FlyEnrichr library KEGG 2019
Set type: genes taking part in a curated pathway

Genes (63):
5PtaseI, Acam, azot, Cam, Cds, CG13526, CG13898, CG15743, CG17026, CG17027, CG17028, CG17029, CG17770, CG30378, CG31140, CG31960, CG34384, CG3632, CG42271, CG5024, CG6707, CG6805, CG9389, CG9391, CG9784,
Dgk, Dgkepsilon, EDTP, Eip63F-1, fab1, fwd, inaC, INPP5E, IP3K1, IP3K2, Ip6k, Ipk1, Ipk2, Ipp, Itpr, l(1)G0196, mtm, Mtmr6, norpA, Ocrl, Pi3K21B, Pi3K59F, Pi3K68D, Pi3K92E, Pi4KIIalpha,
Pi4KIIIalpha, PIP4K, PIP5K59B, Pis, Pkc53E, Plc21C, Pten, rdgA, Sac1, sktl, sl, sp3, Synj
